GO term: otolith morphogenesis
Species: Danio rerio
Database: Gene Ontology annotations
Description: The process in which the anatomical structures of an otolith are generated and organized.
Identifier: GO:0032474
Parent terms: is a embryonic morphogenesis; part of inner ear morphogenesis; part of otolith development
Child terms with annotated genes: otolith formation (13)
Aspect: biological process
Evidence codes: IBA biological aspect of ancestor; IMP mutant phenotype

Genes annotated directly (15):
- daw1 (dynein assembly factor with WD repeats 1): acts upstream of or within, IMP PMID:35708608
- dcdc2b (doublecortin domain containing 2B): acts upstream of or within, IMP PMID:25557784
- hnf1ba (HNF1 homeobox Ba): acts upstream of or within, IMP PMID:17137573
- jag1b (jagged canonical Notch ligand 1b): acts upstream of or within, IMP PMID:17574823
- kcng4b (potassium voltage-gated channel modifier subfamily G member 4b): acts upstream of or within, IMP PMID:38492873
- lmx1bb (LIM homeobox transcription factor 1, beta b): acts upstream of or within, IMP PMID:17574823
- lrp5 (low density lipoprotein receptor-related protein 5): acts upstream of or within, IMP PMID:28677207
- odad4 (outer dynein arm docking complex subunit 4): acts upstream of or within, IMP PMID:25860617
- otogl (otogelin-like): acts upstream of or within, IMP PMID:23122586
- slc26a2 (solute carrier family 26 member 2): acts upstream of or within, IMP PMID:26375458
- smo (smoothened, frizzled class receptor): acts upstream of or within, IMP PMID:17574823
- stm (starmaker): acts upstream of or within, IMP PMID:14551434; IMP PMID:35128429
- ttc36 (tetratricopeptide repeat domain 36): acts upstream of or within, IMP PMID:25860617
- ttc39c (tetratricopeptide repeat domain 39C): acts upstream of or within, IMP PMID:25860617 | involved in, IBA
- ttc4 (tetratricopeptide repeat domain 4): acts upstream of or within, IMP PMID:25860617

Further genes annotated to more specific terms (13):
abcb6a, cep290, drc4, epcam, esrrgb, lrrc23, npc1, npc2.1, otog, otop1, pks1, slc44a4, wwc1
